GO term: translation elongation factor binding
Species: Sus scrofa
Database: Gene Ontology annotations
Description: Binding to a translation elongation factor, any polypeptide factor involved in the peptide elongation in ribosome-mediated translation.
Identifier: GO:0061770
Parent terms: is a protein binding
Aspect: molecular function
Evidence codes: IBA biological aspect of ancestor; IEA electronic annotation

Genes annotated directly (3):
- HSF1 (heat shock transcription factor 1): enables, IEA
- SERBP1 (SERPINE1 mRNA binding protein 1): enables, IEA
- ZPR1 (ZPR1 zinc finger): enables, IBA
